Relations of Homo sapiens GLRA1 in curated interaction databases, through Pathway Commons

GLRA1 interacts with FKBP4 (BioGRID) [PMID 23686112]; GLRB (IntAct) [PMID 35526563]; MAGED1 (IntAct/BioGRID) [PMID 32296183]; NCOA1 (IntAct) [PMID 12917342]; NCOA3 (IntAct) [PMID 12917342]; NCOA4 (BioGRID) [PMID 9892017]; NCOR1 (BioGRID) [PMID 15016838]; NCOR2 (BioGRID) [PMID 15016838]; PAGR1 (IntAct) [PMID 23161582]; SMARCA4 (IntAct) [PMID 12917342]; SMARCC1 (IntAct) [PMID 12917342]; SMARCD1 (IntAct) [PMID 12917342]; SMARCE1 (IntAct) [PMID 12917342]; SORBS3 (IntAct/BioGRID) [PMID 32296183].
GLRA1 is in a complex with GLRB (IntAct/CORUM) [PMID 14681455, 22973015, 35526563, 36016557].